# semicircular canal formation

Organism: Sus scrofa
Source: Gene Ontology annotations
Aspect: biological process
Evidence codes: IEA electronic annotation

The developmental process pertaining to the initial formation of the semicircular canal from the otic vesicle. This process begins with the regionalization of the vesicle that specifies the area where the vesicles will form and continues through the process of fusion which forms the initial tubes.

Genes annotated directly (1):
- HOXA1 (homeobox A1): involved in, IEA

Identifier: GO:0060876
Parent terms: is a tube formation; part of semicircular canal morphogenesis
